Gene list: MEF2B human tf ARCHS4 coexpression
Species: Homo sapiens
Database: Enrichr library ARCHS4 TFs Coexp
Set type: genes whose expression correlates most with the named gene across public RNA-seq samples
Resource: http://amp.pharm.mssm.edu/archs4

Genes (299):
SEL1L3, DOCK2, NFKB2, SPIB, RP1-34B20.21, NEK6, APBB1IP, H2AC16, RASSF6, BFSP2, PRPF19, TAP2, IGLV4-69, H2AC14, SEMA7A, MBD2, ALOX5, MYBL2, CD19, PPP1R16B, FCRLA, RUNX3, STAT6, CD53, PPAN-P2RY11,
RASAL3, RELB, TBC1D27P, GMIP, ALYREF, ANKRD13A, DUSP2, INO80E, PRAMENP, IL4I1, PTPRCAP, ANKRD33B, POLD4, VPREB3, SYK, WNT10A, TMC5, SWAP70, RAVER1, LSP1, MCOLN2, AICDA, BCL2L11, DCAF15, H3C15,
GGA2, HNRNPL, GRAPL, H3C4, DTX1, H3P4, INCENP, SEPTIN9, U2AF2, CD37, CD79B, IGHV4-59, FBRS, NCKAP1L, SH3BP1, FNBP1, ATP2A3, H2AC21, HLA-H, BTK, RP11-887P2.3, TMEM102, HIC1, SERPINA9, KIFC1,
CH17-60O17.7, CD80, RUBCNL, ARHGDIA, ZNF296, CMTR1, IRF4, LY75, ARHGAP17, H2BC17, CCDC88B, P2RY10, MED25, GPR15, PTK2B, CORO1A, MZB1, SF3A2, PNOC, NGFR, CD70, GRAP, NFATC1, MYO1G, ZNF865,
H2AC13, TNFRSF17, MAP4K1, SASH3, GRK2, TCL1B, HLA-DRB3, TCF3, CCDC106, ARHGAP30, TFEB, RP11-490H24.5, OR13A1, BLNK, RPL23AP42, LCP1, FAM107B, SF1, CYBC1, GCSAM, PTPN6, CTD-2545M3.6, TRAF3, TCL1A, CD79A,
CARD11, PIK3AP1, UBALD2, PIK3CD, IGHV3-63, RAB35, ST6GALNAC4, PAX5, NCF1C, ATXN2L, H3C3, CARM1, TMEM131L, LAPTM5, HMGB3P22, BTLA, ANXA6, HDAC1, PRKCD, H2BC9, MS4A1, EDEM1, CSK, TLR7, CD38,
IGHD, LINC03040, DOK3, GRB2, IRF8, H2BC4, GRHPR, EIF1P3, SHMT2, H2BC18, RHOBTB2, CLEC17A, H2BC27P, PRMT1, H4C9, CLECL1, SH3KBP1, FCER2, TYK2, TRABD, HLA-DQB1, TSPAN33, RGS13, HLA-DOA, MKNK2,
IL21R, HCLS1, LPXN, RAPGEF1, PPP1R9B, STAP1, NAPSB, F8A2, EHD1, PKN1, BLK, RFTN1, HCG4P5, RPL29, HLA-DRB1, ALDH5A1, SIPA1, H3C12, CBY3, CD40, NFKBIE, KLHL6, H2BC12, DAZAP1, WAS,
SYMPK, PIK3R6, H1-4, RBM38, H2AX, CR2, MRPL4, EBI3, SYVN1, AC136616.2, CORO7-PAM16, H2AC15, IGHV3-19, ZNF318, NCF1, MOB3A, ABCA7, CH507-9B2.1, PSD4, H3C13, C20orf204, IGLC3, H3C14, CARMIL2, IZUMO4,
POU2F2, AC093166.1, KDM4B, SGPP1, CDC42P6, ANGPTL6, TNFRSF8, MAGEA9B, H3C7, PPP6R1, KCNC3, CCR10, DUSP22, CYBA, TLR10, SH2B2, HDAC10, XXBAC-BPG246D15.9, INPP5D, CD48, IGLV6-57, SP140, SLC2A5, PRDM15, SEMA4A,
ELL3, MYO9B, XAB2, TNFSF9, H4C11, CTD-2140B24.4, TNIP1, TMC6, RAC2, H3C10, H3C8, BCL2, SREBF2, ZBTB32, P2RY8, POU2AF1, PLEKHA2, AC096579.13, HMCES, CXCR5, TNFRSF13C, IKZF3, CCDC69, ATP13A1, TIFA,
AC002310.17, NCAPD2, WDFY4, RPS9, CD22, NUP210, BAX, H2AC18, IGKV1D-12, IRAG2, P2RX5, RPL28, SYNGR2, RP11-501C14.9, THOP1, BORCS8-MEF2B, PRMT2IP, TLR9, PPAN, IGHM, CD74, TNFRSF13B, CD180, ATF5
